Organism: Homo sapiens
Source: GenCC gene-disease validity submissions

Genes (1):
- LRTOMT (leucine rich transmembrane and O-methyltransferase domain containing): moderate (autosomal recessive, Ambry Genetics); definitive (unknown, ClinGen); strong (autosomal recessive, Labcorp Genetics (formerly Invitae)) PMID:152512 PMID:17211611; strong (autosomal recessive, PanelApp Australia) PMID:18794526 PMID:18953341

Disease: autosomal recessive nonsyndromic hearing loss 63
Identifier: MONDO:0012670
